Set: AKR1
Species: Saccharomyces cerevisiae
Database: YeastEnrichr library PPI Hubs BioGRID 2018
Set type: interaction partners of the named gene

Genes (56):
- MEH1 (Meh1p)
- AKR1 (palmitoyltransferase AKR1)
- LCB4 (sphinganine kinase LCB4)
- GOT1 (Got1p)
- ATG9 (autophagy protein ATG9)
- SAC3 (Sac3p)
- CTR2 (low-affinity Cu transporter)
- ATG14 (Atg14p)
- NAB2 (mRNA-binding protein NAB2)
- KIN4 (putative serine/threonine protein kinase KIN4)
- SEC23 (GTPase-activating protein SEC23)
- NEO1 (aminophospholipid-translocating P4-type ATPase NEO1)
- YCK2 (serine/threonine protein kinase YCK2)
- STE18 (Ste18p)
- DOS2 (Dos2p)
- KEX1 (serine-type carboxypeptidase)
- ATG23 (Atg23p)
- GCN5 (histone acetyltransferase GCN5)
- GEF1 (Gef1p)
- VPS34 (phosphatidylinositol 3-kinase VPS34)
- STE3 (Ste3p)
- PEP12 (SNAP receptor PEP12)
- ATG2 (Atg2p)
- ARF1 (Arf family GTPase ARF1)
- TVP38 (Tvp38p)
- STE4 (G protein subunit beta)
- SEC13 (GTPase-activating protein SEC13)
- YCR043C (uncharacterized protein)
- VPS15 (ubiquitin-binding serine/threonine protein kinase VPS15)
- SEC24 (COPII subunit SEC24)
- BSC6 (Bsc6p)
- RAS1 (Ras family GTPase RAS1)
- ISW1 (chromatin-remodeling ATPase ISW1)
- BFR1 (Bfr1p)
- TLG2 (t-SNARE syntaxin TLG2)
- CPP3 (cysteine-rich palmitoylated domain-containing protein CPP3)
- VPS30 (beclin 1)
- ATG27 (Atg27p)
- SFT2 (Sft2p)
- ATG8 (ubiquitin-like protein ATG8)
- NAM7 (ATP-dependent RNA helicase NAM7)
- PIN2 (Pin2p)
- RBD2 (putative rhomboid protease RBD2)
- ANY1 (Any1p)
- VVS1 (Vvs1p)
- AUR1 (inositol phosphorylceramide synthase)
- CMK2 (calmodulin-dependent protein kinase CMK2)
- TVP15 (Tvp15p)
- YCK1 (serine/threonine protein kinase YCK1)
- YKT6 (palmitoyltransferase YKT6)
- IQG1 (Iqg1p)
- VTI1 (v-SNARE protein VTI1)
- RET2 (coatomer subunit delta)
- DUN1 (serine/threonine protein kinase DUN1)
- SED5 (t-SNARE syntaxin)
- CCR4 (CCR4-NOT core exoribonuclease subunit CCR4)
